trichuriasis
Homo sapiens, Harmonizome dataset DISEASES Text-mining Gene-Disease Association Evidence Scores

A parasitic helminthiasis infectious disease that involves parasitic infection located_in intestine in humans, has_material_basis_in Trichuris trichiura, which is transmitted_by ingestion of food contaminated with egg-carrying soil. The infection has_symptom abdominal pain, has_symptom diarrhea, has_symptom rectal prolapse and has_symptom growth retardation. (Human Disease Ontology, DOID_1252)

Set type: disease
Association: gene-disease associations from automated text-mining of biomedical literature
Measurement: association by text-mining

Genes (21):
EPGN, WRNIP1, MFF, TRO, KRT9, FTL, FTH1, OR10K2, SP6, OR4F29, ALB, MIRLET7D, CCL23, IL13RA2, TF, HRK, CD4, CD79A, IL2RA, POMC, TSPO
